Relations of Homo sapiens ACTB in curated interaction databases, through Pathway Commons (part 1 of 2)

ACTB interacts with A2M (IntAct/BioGRID) [PMID 17174955, 21163940]; AAK1 (IntAct/BioGRID) [PMID 26496610]; AAR2 (BioGRID) [PMID 28515276]; ABCG2 (IntAct/BioGRID) [PMID 26496610]; ABI1 (BioGRID) [PMID 35271311]; ABI2 (BioGRID) [PMID 35271311]; ABLIM1 (IntAct/BioGRID) [PMID 9245787, 26496610, 31585087, 34079125]; ABRA (BioGRID/HPRD) [PMID 11983702, 33961781]; ACADVL (HPRD) [PMID 16212417]; ACD (IntAct/BioGRID) [PMID 21044950]; ACE (BioGRID) [PMID 16186248]; ACE2 (BioGRID) [PMID 34709727]; ACLY (BioGRID) [PMID 35831314]; ACP1 (IntAct/BioGRID) [PMID 28514442, 33961781]; ACSF2 (BioGRID) [PMID 31536960]; ACTA1 (IntAct/BioGRID) [PMID 12857853, 26496610]; ACTA2 (BioGRID) [PMID 33961781]; ACTBL2 (IntAct/BioGRID) [PMID 26496610, 33961781, 34079125]; ACTC1 (IntAct/BioGRID/HPRD) [PMID 8913639, 26496610, 30890647, 33961781, 34079125]; ACTG1 (IntAct/BioGRID/HPRD) [PMID 12470643, 16189514, 16212417, 21516116, 25416956, 25910212 and 6 more]; ACTG2 (HPRD) [PMID 16212417]; ACTL6A (BioGRID/HPRD) [PMID 9845365, 11078522, 12963728, 14966270, 35271311, 35831314]; ACTN1 (IntAct) [PMID 26879394]; ACTN2 (IntAct/DIP) [PMID 20383143]; ACTN4 (IntAct/BioGRID/HPRD) [PMID 16212417, 16944923, 26496610, 34079125, 35831314].
ACTB interacts with ACTR10 (IntAct/BioGRID) [PMID 26496610, 35271311]; ACTR1A (BioGRID) [PMID 12857853, 35271311]; ACTR1B (IntAct) [PMID 12857853]; ACTR2 (IntAct/BioGRID) [PMID 20308691, 26496610, 35271311]; ACTR3 (IntAct/BioGRID) [PMID 20308691, 26496610, 35271311]; ACTR5 (BioGRID) [PMID 33961781]; ACTR8 (BioGRID) [PMID 33961781]; ADA (BioGRID) [PMID 26186194]; ADARB1 (BioGRID) [PMID 32433965]; ADD1 (BioGRID) [PMID 34079125, 35271311]; ADD2 (BioGRID) [PMID 34079125, 35271311]; ADD3 (BioGRID) [PMID 34079125]; AFAP1 (IntAct/BioGRID) [PMID 26496610]; AGO2 (BioGRID) [PMID 35831314]; AGO3 (IntAct) [PMID 19167051]; AGO4 (IntAct/BioGRID) [PMID 19167051]; AGPS (BioGRID) [PMID 31536960]; AGR2 (BioGRID) [PMID 30575818]; AHCY (BioGRID) [PMID 35831314]; AHCYL2 (BioGRID) [PMID 34079125]; AHNAK (IntAct/BioGRID) [PMID 26496610]; AIF1L (BioGRID) [PMID 34079125]; AIFM1 (BioGRID) [PMID 35831314]; AIMP2 (IntAct/BioGRID) [PMID 21900206, 35546148]; AKT1 (IntAct/BioGRID) [PMID 20856200].
ACTB interacts with AKTIP (BioGRID) [PMID 27512140]; ALB (HPRD) [PMID 16212417]; ALDH7A1 (BioGRID) [PMID 31536960]; ALK (BioGRID) [PMID 16105984]; ALMS1 (BioGRID) [PMID 34079125]; ALOX5 (HPRD) [PMID 7929073]; ALPI (IntAct/BioGRID) [PMID 26496610]; ALPP (IntAct) [PMID 17174955]; AMOT (BioGRID) [PMID 24225952]; ANGPTL4 (BioGRID) [PMID 22573825]; ANKHD1 (BioGRID) [PMID 34079125]; ANKRD55 (BioGRID) [PMID 31620119]; ANP32A (BioGRID) [PMID 35831314]; ANP32B (HPRD) [PMID 16212417]; ANXA1 (IntAct) [PMID 15047060]; ANXA2 (IntAct) [PMID 15047060]; ANXA5 (BioGRID) [PMID 31536960]; ANXA6 (IntAct/HPRD) [PMID 15047060, 16944923]; ANXA7 (IntAct/BioGRID) [PMID 21900206]; AP2A1 (IntAct/BioGRID) [PMID 26496610]; AP2A2 (IntAct/BioGRID) [PMID 26496610]; AP2B1 (IntAct/BioGRID) [PMID 26496610]; AP2M1 (IntAct/BioGRID) [PMID 19380743, 26496610]; APBB1 (HPRD) [PMID 16049941]; APC2 (HPRD) [PMID 16212417].
ACTB interacts with APEX1 (BioGRID) [PMID 28986522]; API5 (BioGRID) [PMID 35831314]; APOD (IntAct) [PMID 17174955]; APOE (BioGRID) [PMID 31536960]; APP (IntAct/BioGRID/HPRD) [PMID 16049941, 32814053]; AQP2 (BioGRID) [PMID 28931009]; AR (IntAct/BioGRID) [PMID 17353003]; ARAF (BioGRID) [PMID 29777862]; ARFGAP2 (BioGRID) [PMID 34079125]; ARFIP1 (BioGRID) [PMID 34079125]; ARHGAP11A (IntAct/BioGRID) [PMID 26496610]; ARHGAP12 (BioGRID) [PMID 34079125, 35271311]; ARHGAP17 (BioGRID) [PMID 34079125]; ARHGAP21 (IntAct/BioGRID) [PMID 26496610, 34079125]; ARHGAP24 (BioGRID) [PMID 36168627]; ARHGAP27 (BioGRID) [PMID 35271311]; ARHGAP32 (BioGRID) [PMID 35271311]; ARHGAP35 (BioGRID) [PMID 34079125]; ARID1A (BioGRID) [PMID 35271311, 35390516, 35831314]; ARID1B (BioGRID) [PMID 35271311, 35831314]; ARID2 (BioGRID) [PMID 35831314]; ARL1 (BioGRID) [PMID 35271311]; ARL8B (IntAct) [PMID 17174955]; ARPC1A (IntAct/BioGRID) [PMID 26496610, 35271311]; ARPC1B (IntAct/BioGRID/HPRD) [PMID 11721045, 26496610, 35271311].
ACTB interacts with ARPC2 (IntAct/BioGRID) [PMID 26496610, 35271311]; ARPC3 (IntAct/BioGRID) [PMID 26496610, 35271311]; ARPC4 (BioGRID) [PMID 35271311]; ARPC5 (IntAct/BioGRID) [PMID 26496610]; ARPC5L (IntAct/BioGRID) [PMID 26496610, 35271311]; ARRB1 (IntAct) [PMID 17620599]; ARRB2 (IntAct/BioGRID) [PMID 17620599]; ASAH1 (IntAct) [PMID 17174955]; ASB12 (BioGRID) [PMID 24337577]; ASB9 (BioGRID) [PMID 24337577]; ASH2L (DIP) [PMID 19047629, 19433796]; ATF1 (BioGRID) [PMID 25192599]; ATF3 (BioGRID) [PMID 21300803]; ATF7IP (BIND/IntAct/HPRD) [PMID 15231748]; ATP13A2 (IntAct) [PMID 22645275]; ATP5F1A (IntAct/BioGRID) [PMID 15047060, 17174955, 31536960]; ATP5F1B (IntAct/BioGRID) [PMID 17174955, 31536960]; ATP5F1C (BioGRID) [PMID 31536960]; ATP5MG (BioGRID) [PMID 31536960]; ATP5PD (BioGRID) [PMID 31536960]; ATP5PO (BioGRID) [PMID 31536960]; ATP6V0D1 (IntAct) [PMID 17174955]; ATP6V1A (IntAct/BioGRID) [PMID 17174955, 31536960]; ATP6V1B2 (IntAct/BioGRID) [PMID 17174955, 31536960]; ATXN2 (BioGRID) [PMID 35831314].
ACTB interacts with AZU1 (IntAct) [PMID 17174955]; BAG3 (BioGRID) [PMID 34079125]; BAIAP2 (IntAct/BioGRID) [PMID 12598619, 19171758, 34079125, 35271311]; BAIAP2L1 (BioGRID) [PMID 34079125, 35271311]; BAP1 (BioGRID) [PMID 35446349]; BASP1 (IntAct/BioGRID) [PMID 26496610]; BAZ1B (HPRD) [PMID 16514417]; BBS1 (IntAct) [PMID 18000879]; BBS4 (IntAct/BioGRID) [PMID 18000879]; BCAP31 (BioGRID) [PMID 31536960]; BCAR1 (IntAct) [PMID 18164686]; BCCIP (BioGRID) [PMID 35831314]; BCL2L1 (IntAct/BioGRID) [PMID 21900206]; BCL7C (IntAct/BioGRID) [PMID 18809673, 28514442, 35271311]; BLOC1S2 (BioGRID) [PMID 35271311]; BLTP2 (BioGRID) [PMID 33961781, 35271311]; BMP2K (IntAct/BioGRID) [PMID 26496610]; BRD7 (BioGRID) [PMID 30940648]; BRD8 (BioGRID/HPRD) [PMID 12963728, 14966270, 35271311, 35831314]; BTF3 (BioGRID) [PMID 33644029]; BTRC (BioGRID) [PMID 36199071]; C1QBP (BioGRID/HPRD) [PMID 16212417, 35831314]; C1orf198 (BioGRID) [PMID 34079125]; C6orf132 (BioGRID) [PMID 34079125]; CAD (BioGRID) [PMID 26344197].
ACTB interacts with CALCOCO2 (BioGRID) [PMID 33545068]; CALD1 (BioGRID) [PMID 34079125]; CALM2 (IntAct) [PMID 16512683]; CAND1 (IntAct/BioGRID) [PMID 21145461]; CAP1 (IntAct/BioGRID/HPRD) [PMID 8761950, 26496610, 28514442, 33961781, 34079125, 35271311 and 1 more]; CAP2 (IntAct/BioGRID) [PMID 25416956, 25910212, 26496610, 28514442, 33961781, 34079125 and 1 more]; CAPN6 (IntAct) [PMID 17174955]; CAPZA1 (IntAct/BioGRID/HPRD) [PMID 8639502, 16212417, 26496610, 35271311]; CAPZA2 (IntAct/BioGRID/HPRD) [PMID 16212417, 26496610, 35271311]; CAPZB (IntAct/BioGRID) [PMID 26496610, 30021884, 35271311]; CARM1 (BioGRID) [PMID 14729568, 35831314]; CAV1 (IntAct/DIP/BioGRID) [PMID 17502619, 28734243]; CBL (BioGRID) [PMID 19380743, 21203488, 36470425]; CBX5 (IntAct/BioGRID) [PMID 19498464, 35271311]; CC2D1A (BioGRID) [PMID 34079125]; CCAT1 (BioGRID) [PMID 34431227]; CCDC22 (BioGRID) [PMID 34079125]; CCDC25 (BioGRID) [PMID 34079125]; CCDC85C (BioGRID) [PMID 34079125]; CCN2 (BioGRID/HPRD) [PMID 12470643]; CCND2 (BioGRID) [PMID 27371349]; CCNF (BioGRID) [PMID 33729478, 36114006]; CCR10 (IntAct) [PMID 26941067]; CCS (BioGRID) [PMID 35831314]; CCT2 (BioGRID/HPRD) [PMID 10748209, 11532003, 11580269, 35271311].
ACTB interacts with CCT3 (IntAct/BioGRID/HPRD) [PMID 11532003, 26496610, 35271311]; CCT4 (IntAct/BioGRID/HPRD) [PMID 10604479, 11532003, 26496610, 35271311]; CCT5 (BioGRID/HPRD) [PMID 11532003, 11580269, 35271311]; CCT6A (BioGRID/HPRD) [PMID 11532003, 35271311]; CCT7 (BioGRID/HPRD) [PMID 11532003, 35271311]; CCT8 (IntAct/BioGRID) [PMID 26496610, 35271311, 35831314]; CD109 (IntAct/BioGRID) [PMID 26496610]; CD2AP (BioGRID) [PMID 34079125]; CD4 (IntAct) [PMID 15047060]; CD81 (BioGRID) [PMID 23463506]; CD93 (BioGRID) [PMID 33961781]; CDC37 (IntAct/BioGRID) [PMID 32296183, 35831314]; CDC42 (IntAct/BioGRID) [PMID 26496610]; CDC5L (IntAct/BioGRID) [PMID 20467437]; CDH1 (HPRD) [PMID 16212417]; CDK10 (IntAct/BioGRID) [PMID 28514442]; CDK2 (BioGRID) [PMID 21319273]; CDK5R2 (HPRD) [PMID 10683146]; CDK9 (BioGRID) [PMID 26209609]; CDKN1A (IntAct/BioGRID) [PMID 21900206]; CDKN2A (IntAct/BioGRID) [PMID 17955473]; CENPA (BioGRID) [PMID 15009096]; CEP162 (IntAct/BioGRID) [PMID 26496610]; CEP250 (BioGRID) [PMID 23443559]; CFL1 (IntAct/BioGRID/HPRD) [PMID 16189514, 25416956, 29892012, 31515488, 32015554, 32296183 and 4 more].
ACTB interacts with CFL2 (IntAct/BioGRID/HPRD) [PMID 16189514, 21516116, 22158895, 25416956, 25910212, 31515488 and 2 more]; CFTR (IntAct) [PMID 22038833, 25712891, 29924966, 36012204]; CGN (IntAct/BioGRID) [PMID 26496610]; CHCHD3 (IntAct/BioGRID) [PMID 26496610]; CHD3 (BioGRID) [PMID 28977666]; CHD4 (BioGRID) [PMID 28977666, 35831314]; CHMP2B (BioGRID) [PMID 34079125]; CHMP4B (IntAct/BioGRID) [PMID 26496610]; CIITA (BIND) [PMID 15502823]; CKB (BioGRID) [PMID 35831314]; CKMT1A (IntAct) [PMID 17174955]; CKMT1B (IntAct) [PMID 17174955]; CLEC16A (BioGRID) [PMID 36538041]; CLEC2D (IntAct/BioGRID) [PMID 28514442]; CLIC1 (IntAct/BioGRID) [PMID 26496610]; CLIC4 (HPRD) [PMID 11563969]; CLIC6 (IntAct) [PMID 35914814]; CLINT1 (IntAct/BioGRID) [PMID 26496610]; CLMN (BioGRID) [PMID 34079125]; CLNS1A (HPRD) [PMID 9359436]; CLTA (IntAct/BioGRID) [PMID 26496610]; CLTB (IntAct/BioGRID) [PMID 26496610]; CLTC (IntAct/BioGRID) [PMID 26496610]; CLTCL1 (IntAct/BioGRID) [PMID 26496610]; CNN2 (BioGRID/HPRD) [PMID 12388067, 34079125].
ACTB interacts with CNN3 (BioGRID) [PMID 34079125, 35831314]; COBL (IntAct/BioGRID) [PMID 26496610, 28514442, 33961781, 34079125]; COBLL1 (BioGRID) [PMID 34079125]; COG7 (BioGRID) [PMID 34079125]; COL5A1 (IntAct/BioGRID) [PMID 26496610]; COLGALT1 (BioGRID) [PMID 35831314]; COPS5 (IntAct/BioGRID) [PMID 21145461]; COPS6 (IntAct/BioGRID) [PMID 21145461]; CORO1A (HPRD) [PMID 12673016]; CORO1B (BioGRID) [PMID 26344197]; CORO1C (BioGRID) [PMID 22939629, 26344197, 31536960, 34079125]; CORO2A (IntAct/BioGRID) [PMID 26496610]; CORO7 (BioGRID) [PMID 24768539]; COTL1 (BioGRID) [PMID 11583571]; COX4I1 (BioGRID) [PMID 31536960]; COX5A (BioGRID) [PMID 31536960]; COX7A2 (BioGRID) [PMID 31536960]; COX7A2L (BioGRID) [PMID 31536960]; COX7C (BioGRID) [PMID 31536960]; CPEB4 (BioGRID) [PMID 26546435]; CPM (IntAct/BioGRID) [PMID 26496610]; CPNE1 (BioGRID/HPRD) [PMID 12522145]; CPNE2 (BioGRID/HPRD) [PMID 12522145]; CPNE4 (BioGRID/HPRD) [PMID 12522145]; CPOX (BioGRID) [PMID 35831314].
ACTB interacts with CRACD (IntAct/BioGRID) [PMID 26496610, 34079125]; CREBBP (BioGRID) [PMID 32238831]; CRK (BioGRID) [PMID 19380743]; CRYAB (HPRD) [PMID 16049941]; CSNK1A1 (HPRD) [PMID 12062430]; CSNK1G3 (IntAct/BioGRID) [PMID 26496610]; CSNK2B (BioGRID) [PMID 21988832]; CTBP1 (IntAct) [PMID 31041561]; CTNNA1 (BioGRID/HPRD) [PMID 16212417, 34079125]; CTNNB1 (BioGRID/HPRD) [PMID 16212417, 22720799]; CTNND1 (BioGRID) [PMID 34079125]; CTSG (IntAct) [PMID 17174955]; CTTN (IntAct/BioGRID) [PMID 26496610, 34079125, 35271311]; CTTNBP2 (BioGRID) [PMID 34079125]; CTTNBP2NL (BioGRID) [PMID 34079125]; CUL1 (IntAct/BioGRID) [PMID 21145461]; CUL2 (IntAct/BioGRID) [PMID 21145461]; CUL3 (IntAct/BioGRID) [PMID 21145461, 35563538]; CUL4B (BioGRID) [PMID 28225217]; CUL5 (IntAct/BioGRID) [PMID 21145461]; CYB5R1 (BioGRID) [PMID 31536960]; CYB5R3 (BioGRID) [PMID 31536960]; CYBB (BioGRID) [PMID 16179592]; CYBRD1 (IntAct/BioGRID) [PMID 26496610]; CYC1 (BioGRID) [PMID 31536960].
ACTB interacts with CYFIP1 (BioGRID/HPRD) [PMID 9463375, 35271311, 35831314]; CYLD (BioGRID) [PMID 27591049]; CYP11A1 (IntAct) [PMID 17174955]; CYP19A1 (IntAct) [PMID 17174955]; DAAM1 (BioGRID) [PMID 34079125]; DAB2 (IntAct/BioGRID) [PMID 22323290, 26496610]; DAPK3 (IntAct/BioGRID) [PMID 26496610]; DBN1 (IntAct/BioGRID) [PMID 26496610, 28514442, 33961781, 34079125]; DBNL (BioGRID) [PMID 34079125]; DCTN1 (BioGRID) [PMID 35271311]; DCTN2 (IntAct/BioGRID) [PMID 26496610, 35271311]; DCTN4 (IntAct/BioGRID) [PMID 26496610, 34079125, 35271311]; DCTN5 (BioGRID) [PMID 35271311]; DDB1 (BioGRID) [PMID 35831314]; DDOST (IntAct) [PMID 17174955]; DDX39A (BioGRID) [PMID 35831314]; DDX3X (IntAct) [PMID 15047060]; DDX5 (IntAct) [PMID 15047060]; DDX6 (BioGRID) [PMID 31536960]; DEFA6 (IntAct/BioGRID) [PMID 28514442]; DENND2B (IntAct/BioGRID) [PMID 26496610]; DGCR6L (BioGRID) [PMID 19778628]; DHRS2 (IntAct) [PMID 15047060]; DHX9 (BioGRID) [PMID 19309309, 35831314]; DIAPH1 (BioGRID) [PMID 34079125].
ACTB interacts with DIAPH3 (BioGRID) [PMID 34079125]; DIP2B (BioGRID) [PMID 34079125]; DISC1 (IntAct) [PMID 29961565, 31413325]; DIXDC1 (BioGRID) [PMID 34079125]; DLST (IntAct) [PMID 17174955]; DMAP1 (BioGRID/HPRD) [PMID 12963728, 14966270, 20946988, 35271311, 35831314]; DMTN (BioGRID/HPRD) [PMID 8341682, 34079125]; DNAJB2 (BioGRID) [PMID 33961781]; DNASE1 (BIND/HPRD) [PMID 15711563]; DNM1 (BioGRID/HPRD) [PMID 9463375, 16049941, 35831314]; DNM2 (IntAct) [PMID 19116150]; DOCK7 (IntAct/BioGRID) [PMID 26496610]; DOK2 (IntAct/BioGRID) [PMID 31980649]; DPF2 (BioGRID) [PMID 35271311, 35831314]; DPF3 (IntAct) [PMID 18765789]; DPP4 (BioGRID) [PMID 34709727]; DPY30 (DIP) [PMID 19047629]; DPYSL2 (IntAct) [PMID 16260611]; DR1 (BioGRID) [PMID 35271311]; DSCR9 (IntAct) [PMID 35914814]; DSG2 (IntAct/BioGRID) [PMID 26496610]; DST (BioGRID) [PMID 26496610, 34079125]; DSTN (IntAct/BioGRID/HPRD) [PMID 16189514, 25416956, 29892012, 31515488, 32296183, 35271311]; DTNA (BioGRID) [PMID 15834686, 20111909]; DUSP10 (IntAct/BioGRID) [PMID 28514442, 33961781].
ACTB interacts with DUSP19 (IntAct/BioGRID) [PMID 26186194, 28514442, 32296183]; DYNC1H1 (BioGRID) [PMID 35271311]; DYNC1LI1 (BioGRID) [PMID 35271311]; DYNLL1 (BioGRID/HPRD) [PMID 14760703]; EAPP (BioGRID) [PMID 33961781]; ECI1 (BioGRID) [PMID 31536960]; EEF1A1 (BioGRID/HPRD) [PMID 11854414, 26344197, 31536960]; EEF1A2 (BioGRID) [PMID 26344197]; EEF1B2 (IntAct) [PMID 15047060]; EFHD1 (BioGRID) [PMID 34079125]; EFHD2 (IntAct/BioGRID) [PMID 26496610]; EFTUD2 (BioGRID) [PMID 28515276]; EGFR (IntAct/BioGRID) [PMID 22366308, 31980649]; EHHADH (IntAct/BioGRID) [PMID 25416956, 31515488, 32296183]; EIF3B (IntAct) [PMID 15047060]; EIF3C (IntAct) [PMID 15047060]; EIF3D (IntAct) [PMID 15047060]; EIF3E (IntAct) [PMID 15047060]; EIF3F (BioGRID) [PMID 31527668]; EIF3H (BioGRID) [PMID 32269044]; EIF3I (IntAct) [PMID 15047060]; EIF3K (IntAct) [PMID 15047060]; EIF3M (IntAct) [PMID 15047060]; EIF4A2 (IntAct) [PMID 15047060]; EIF4A3 (BioGRID) [PMID 23084401].
ACTB interacts with EIF4ENIF1 (BioGRID) [PMID 34133714]; EIF5A (IntAct) [PMID 27184079]; ELAVL1 (BioGRID) [PMID 19322201]; ELK4 (IntAct/BioGRID) [PMID 31980649]; EMD (IntAct/DIP/BioGRID/HPRD) [PMID 12670476, 15328537, 17620012]; ENAH (BioGRID/HPRD) [PMID 15556561, 34079125, 35271311]; ENC1 (BioGRID) [PMID 15208678]; ENO1 (IntAct) [PMID 15047060]; EP300 (BioGRID) [PMID 21988832, 33742100]; EP400 (BioGRID/HPRD) [PMID 12963728, 14966270, 35271311]; EPB41 (DIP) [PMID 12044158]; EPB41L2 (DIP) [PMID 12044158]; EPB41L3 (DIP) [PMID 12044158]; EPC1 (IntAct/BioGRID/HPRD) [PMID 12963728, 14966270, 27153538]; EPC2 (HPRD) [PMID 14966270]; EPRS1 (BioGRID) [PMID 35831314]; EPS15 (IntAct/BioGRID) [PMID 19380743, 26496610]; EPS8 (BioGRID) [PMID 34079125]; ERBB2 (IntAct/BioGRID) [PMID 21555369]; ERBB3 (BioGRID) [PMID 24189400]; ERC1 (IntAct/BioGRID) [PMID 26496610]; ERG (BioGRID) [PMID 21575865, 24591637]; ERRFI1 (BioGRID) [PMID 24189400]; ESR1 (IntAct/BioGRID) [PMID 20308691, 20348541, 21182203, 21182205, 31527615]; ESR2 (IntAct/BioGRID) [PMID 21182203, 21951318].
ACTB interacts with EZH2 (BioGRID) [PMID 36517590]; EZR (BioGRID/HPRD) [PMID 7876308, 34079125]; FABP4 (IntAct/BioGRID) [PMID 21900206]; FAF1 (BioGRID) [PMID 35704671]; FAM107A (BioGRID) [PMID 28604741]; FAM107B (BioGRID) [PMID 34079125]; FAM114A2 (BioGRID) [PMID 34079125]; FAM187B (BioGRID) [PMID 35271311]; FAM227B (BioGRID) [PMID 33961781]; FANCD2 (BioGRID) [PMID 31180492]; FARSB (IntAct) [PMID 15047060]; FASTKD3 (IntAct) [PMID 20869947]; FBP1 (BioGRID) [PMID 32041737]; FBXL5 (IntAct/BioGRID) [PMID 28514442]; FBXO25 (IntAct/BioGRID) [PMID 20473970]; FBXO30 (BioGRID) [PMID 33961781, 35271311]; FBXO40 (BioGRID) [PMID 33961781]; FBXO5 (BioGRID) [PMID 34079125]; FCHO2 (IntAct/BioGRID) [PMID 26496610]; FDX2 (BioGRID) [PMID 31536960]; FGD4 (BioGRID) [PMID 34079125]; FGD5 (BioGRID) [PMID 33762435]; FGFR1 (IntAct/BioGRID) [PMID 31980649]; FGFR3 (IntAct) [PMID 17404223]; FGR (IntAct/BioGRID) [PMID 31980649].
ACTB interacts with FHL3 (HPRD) [PMID 12704194]; FHOD1 (BioGRID) [PMID 12665555, 34079125]; FKBP9 (BioGRID) [PMID 31536960]; FLII (IntAct/BioGRID/HPRD) [PMID 9525888, 26496610, 34079125, 35271311]; FLNA (IntAct/BioGRID/HPRD) [PMID 16944923, 26496610]; FLNB (IntAct/BioGRID) [PMID 26496610]; FLOT1 (IntAct/BioGRID) [PMID 26496610]; FLOT2 (IntAct/BioGRID) [PMID 24167781, 26496610]; FMN2 (BioGRID) [PMID 34079125]; FN1 (BioGRID) [PMID 19738201]; FNDC3A (BioGRID) [PMID 32963011]; FOLR1 (BioGRID) [PMID 34185411]; FPR1 (BioGRID) [PMID 8228254]; FUS (BioGRID) [PMID 25192599]; FXR1 (IntAct/BioGRID) [PMID 21653829]; G3BP1 (BioGRID) [PMID 35831314]; GABARAP (IntAct) [PMID 20562859]; GABARAPL1 (IntAct) [PMID 20562859]; GABARAPL2 (IntAct) [PMID 20562859]; GAPDH (IntAct/BioGRID/HPRD) [PMID 11846445, 15047060, 17174955, 35831314]; GAS2L1 (IntAct/BioGRID) [PMID 26496610]; GATAD2B (BioGRID) [PMID 35831314]; GBA1 (IntAct) [PMID 17174955]; GC (IntAct/BioGRID) [PMID 28514442, 33961781]; GCG (BioGRID) [PMID 30713523].
ACTB interacts with GDI2 (BioGRID) [PMID 34079125]; GFAP (HPRD) [PMID 16049941]; GLB1 (IntAct) [PMID 17174955]; GLDC (BioGRID) [PMID 34244482]; GLI1 (BioGRID) [PMID 31462707]; GLYATL1 (BioGRID) [PMID 33961781]; GMFB (BioGRID) [PMID 35271311]; GNA11 (IntAct/BioGRID) [PMID 26496610]; GNA12 (HPRD) [PMID 10787407]; GNAI1 (IntAct/BioGRID) [PMID 26496610]; GNAI2 (IntAct/BioGRID) [PMID 15047060, 26496610]; GNAO1 (BioGRID) [PMID 33961781]; GNAS (IntAct/BioGRID) [PMID 26496610]; GPR3 (BioGRID) [PMID 33961781]; GPRC5A (IntAct/BioGRID) [PMID 26496610]; GPRIN1 (BioGRID) [PMID 34079125]; GRB2 (BioGRID) [PMID 19380743, 24189400]; GRIA4 (BioGRID) [PMID 20131911]; GRIPAP1 (BioGRID) [PMID 35831314]; GSN (BIND/IntAct/BioGRID/HPRD) [PMID 2395459, 10945978, 15215896, 26496610, 27107014, 33961781 and 1 more]; GSTO1 (BioGRID) [PMID 31536960]; GTF3C3 (IntAct/BioGRID) [PMID 26496610]; GTSE1 (IntAct/BioGRID) [PMID 26496610]; GUSB (IntAct) [PMID 17174955]; H1-1 (BioGRID) [PMID 35831314].
ACTB interacts with H2AC14 (BioGRID) [PMID 35271311]; H2AX (IntAct/BioGRID) [PMID 21900206]; H2BC10 (IntAct) [PMID 15047060]; H2BC4 (IntAct) [PMID 15047060]; H2BC6 (IntAct) [PMID 15047060]; H2BC7 (IntAct) [PMID 15047060]; H2BC8 (IntAct) [PMID 15047060]; H4C1 (BioGRID) [PMID 30804502]; H4C11 (BioGRID) [PMID 30804502]; H4C12 (BioGRID) [PMID 30804502]; H4C13 (BioGRID) [PMID 30804502]; H4C14 (BioGRID) [PMID 30804502]; H4C15 (BioGRID) [PMID 30804502]; H4C16 (BioGRID) [PMID 30804502]; H4C2 (BioGRID) [PMID 30804502]; H4C3 (BioGRID) [PMID 30804502]; H4C4 (BioGRID) [PMID 30804502]; H4C5 (BioGRID) [PMID 30804502]; H4C6 (BioGRID) [PMID 30804502]; H4C8 (BioGRID) [PMID 30804502]; H4C9 (BioGRID) [PMID 30804502]; HADHA (BioGRID) [PMID 31536960]; HADHB (BioGRID) [PMID 31536960]; HAUS1 (BioGRID) [PMID 23443559]; HCK (IntAct/BioGRID/HPRD) [PMID 12029088, 17868192].
ACTB interacts with HDAC1 (BioGRID) [PMID 35831314]; HDAC2 (BioGRID) [PMID 30737378, 35831314]; HDAC6 (BioGRID) [PMID 25342804, 30009671, 35676659]; HDGF (BioGRID) [PMID 35831314]; HERC5 (BioGRID) [PMID 35671810]; HEXIM1 (BioGRID) [PMID 29845934]; HEY1 (BioGRID) [PMID 27129302, 33961781]; HIP1R (IntAct/BioGRID) [PMID 11889126, 16415883, 26496610]; HMMR (BioGRID) [PMID 10547355]; HNF1A (BioGRID) [PMID 18160415]; HNRNPA1 (IntAct/BioGRID) [PMID 15047060, 25324306, 35831314]; HNRNPA2B1 (IntAct/BioGRID) [PMID 15047060, 35831314]; HNRNPAB (BioGRID/HPRD) [PMID 11937625, 35831314]; HNRNPC (BioGRID) [PMID 35831314]; HNRNPD (IntAct/BioGRID) [PMID 15047060, 15231747, 35831314]; HNRNPF (BioGRID) [PMID 35831314]; HNRNPH1 (IntAct) [PMID 15047060]; HNRNPK (IntAct/BioGRID) [PMID 16518874, 35831314]; HNRNPL (BioGRID) [PMID 35831314]; HNRNPR (BioGRID) [PMID 35831314]; HNRNPU (BIND/BioGRID/HPRD) [PMID 15711563, 18710935, 35831314]; HOMER1 (BioGRID) [PMID 26186194]; HOXB5 (BioGRID) [PMID 26186194]; HPCAL1 (BioGRID) [PMID 11707406]; HSD17B3 (IntAct/BioGRID) [PMID 26186194, 28514442].
ACTB interacts with HSD17B4 (HPRD) [PMID 8547189]; HSF1 (BioGRID) [PMID 35831314, 36339263]; HSP90AA1 (IntAct/HPRD) [PMID 15047060, 16049941, 16212417]; HSP90AB1 (IntAct/BioGRID) [PMID 15047060, 35831314]; HSPA1A (BioGRID/HPRD) [PMID 12963728, 16212417, 35831314]; HSPA1B (BioGRID/HPRD) [PMID 12963728, 16212417, 35831314]; HSPA4 (BioGRID) [PMID 35831314]; HSPA5 (IntAct/BioGRID/HPRD) [PMID 16212417, 17174955, 24189400, 31536960, 35831314]; HSPA7 (BioGRID) [PMID 35831314]; HSPA8 (IntAct/BioGRID/HPRD) [PMID 9463375, 15047060, 16049941, 19338310, 35831314]; HSPA9 (BioGRID/HPRD) [PMID 16212417, 31536960]; HSPB2 (IntAct/BioGRID) [PMID 26465331]; HSPD1 (IntAct/HPRD) [PMID 15047060, 16212417, 17174955]; HTR1E (IntAct/BioGRID) [PMID 28514442]; HTR6 (IntAct/BioGRID) [PMID 28298427]; HTRA3 (IntAct) [PMID 29477555]; HTRA4 (BioGRID) [PMID 31470122]; HTT (IntAct) [PMID 32814053]; HYOU1 (HPRD) [PMID 14592989]; ICAM1 (BioGRID) [PMID 23463506, 31536960]; ICAM3 (BioGRID) [PMID 23463506]; IFI16 (BioGRID) [PMID 31665637]; IFI30 (BioGRID) [PMID 33961781]; IFI6 (BIND) [PMID 15502823]; IFIT1 (BioGRID) [PMID 35831314].
ACTB interacts with IFITM1 (BioGRID) [PMID 34709727]; IFITM3 (BioGRID) [PMID 34709727]; IFNG (BioGRID) [PMID 33961781]; IGF2BP3 (BioGRID) [PMID 35031058]; IGFBP3 (BioGRID) [PMID 30725116]; IL1RL2 (IntAct/BioGRID) [PMID 28514442]; IL23R (BioGRID) [PMID 33961781]; ILF2 (BioGRID) [PMID 35831314]; ILF3 (BioGRID) [PMID 35831314]; IMMT (IntAct/BioGRID) [PMID 26496610]; INF2 (IntAct/BioGRID) [PMID 26496610, 34079125, 35271311]; ING3 (HPRD) [PMID 12963728, 14966270]; INO80 (BioGRID) [PMID 20197409, 33961781]; INO80B (BioGRID) [PMID 33961781]; INO80C (BioGRID) [PMID 33961781]; IQCB1 (IntAct/BioGRID) [PMID 21565611]; IQGAP1 (IntAct/BioGRID) [PMID 9368021, 16179592, 22662192, 25928398, 26496610, 35831314]; IQGAP2 (BioGRID) [PMID 34079125]; ISG15 (BioGRID) [PMID 33024031]; ITFG1 (BioGRID) [PMID 25437307]; ITGA4 (BioGRID) [PMID 22623428]; ITPKA (BioGRID) [PMID 34079125]; ITPR3 (IntAct/BioGRID) [PMID 26496610]; IVNS1ABP (BioGRID) [PMID 23825951]; JCAD (BioGRID) [PMID 34079125].
ACTB interacts with JMY (BioGRID) [PMID 34079125]; JUN (IntAct) [PMID 25609649]; KAT14 (BioGRID) [PMID 35271311]; KAT2B (BioGRID) [PMID 18710935]; KAT5 (IntAct/BioGRID/HPRD) [PMID 10966108, 12963728, 14966270, 20946988, 27153538]; KCNJ15 (IntAct) [PMID 31585087]; KCTD10 (IntAct/BioGRID) [PMID 26496610, 31280863]; KDM6A (DIP) [PMID 19047629, 19433796]; KHDRBS1 (IntAct/BioGRID) [PMID 21988832]; KIAA0753 (IntAct/BioGRID) [PMID 26496610]; KIAA1671 (BioGRID) [PMID 34079125]; KIDINS220 (IntAct/BioGRID) [PMID 26496610]; KIF14 (BioGRID) [PMID 34079125]; KIF1B (BioGRID) [PMID 34079125]; KIF2A (IntAct) [PMID 31585087]; KLC1 (BioGRID) [PMID 35831314]; KLHL7 (BioGRID) [PMID 33961781]; KMT2B (DIP) [PMID 19047629, 19433796]; KMT2C (DIP) [PMID 19047629, 19433796]; KPNB1 (IntAct) [PMID 15047060]; KRT1 (HPRD) [PMID 16212417, 16944923]; KRT10 (HPRD) [PMID 16944923]; KRT18 (BioGRID/HPRD) [PMID 16212417, 35831314]; KRT8 (HPRD) [PMID 16212417, 16944923]; KRT9 (HPRD) [PMID 16212417].
ACTB interacts with LAMA3 (BioGRID) [PMID 35831314]; LARP1B (BioGRID) [PMID 34079125]; LARP7 (BioGRID) [PMID 29845934]; LASP1 (BioGRID/HPRD) [PMID 9848085, 34079125]; LBX1 (HPRD) [PMID 11078522]; LCK (IntAct) [PMID 15047060]; LCOR (IntAct) [PMID 35914814]; LCP1 (BioGRID) [PMID 34079125]; LEMD3 (BioGRID) [PMID 35831314]; LEO1 (BioGRID) [PMID 35271311]; LGALS1 (IntAct/BioGRID) [PMID 26496610]; LGALS13 (HPRD) [PMID 15009185]; LGALS3BP (BioGRID) [PMID 23443559]; LGALS9 (BioGRID) [PMID 31995728]; LGR4 (BioGRID) [PMID 24639526]; LILRB3 (IntAct) [PMID 26769854]; LIMA1 (IntAct/BioGRID) [PMID 26496610, 34079125]; LIMCH1 (IntAct/BioGRID) [PMID 26496610, 34079125]; LIMD1 (BioGRID) [PMID 34079125]; LIMS1 (BioGRID) [PMID 30367047]; LINC01554 (BioGRID) [PMID 30809309]; LMNA (BioGRID/HPRD) [PMID 9563518, 16212417, 30419336, 35831314]; LMNB1 (BioGRID) [PMID 35831314]; LMO7 (IntAct/BioGRID) [PMID 26496610, 29158164, 34079125, 35831314]; LMOD1 (HPRD) [PMID 11350761].
ACTB interacts with LMX1B (IntAct/BioGRID) [PMID 26186194, 28514442, 33961781]; LPP (BioGRID) [PMID 34079125]; LRCH3 (IntAct/BioGRID) [PMID 26496610]; LRPPRC (IntAct) [PMID 15047060]; LRRC20 (BioGRID) [PMID 33961781, 35271311]; LRRC31 (BioGRID) [PMID 33005030]; LRRFIP1 (IntAct/BioGRID) [PMID 26496610, 35271311]; LRRFIP2 (IntAct/BioGRID) [PMID 26496610, 34079125]; LRRK2 (IntAct/BioGRID) [PMID 20876399, 24687852]; LSM2 (BioGRID) [PMID 35831314]; LSP1 (IntAct/BioGRID) [PMID 28514442]; LTA (BioGRID) [PMID 33961781]; LUCAT1 (BioGRID) [PMID 30690837]; LUZP1 (IntAct/BioGRID) [PMID 26496610, 34079125]; LYG2 (BioGRID) [PMID 33961781]; LYN (HPRD) [PMID 10403844]; MACF1 (BioGRID) [PMID 34079125]; MAGEA10 (IntAct/BioGRID) [PMID 26186194, 28514442, 33961781]; MAGEA3 (BioGRID) [PMID 31267705]; MAGOH (BioGRID) [PMID 23084401]; MAOA (IntAct) [PMID 17174955]; MAP1A (BioGRID) [PMID 7820861]; MAP1B (HPRD) [PMID 9813091]; MAP1LC3A (IntAct) [PMID 20562859]; MAP1LC3B (IntAct) [PMID 20562859].
ACTB interacts with MAP2 (BioGRID/HPRD) [PMID 7820861, 11029056]; MAP3K4 (BioGRID) [PMID 33961781, 35271311]; MAP3K5 (HPRD) [PMID 16049941]; MAP3K6 (BioGRID) [PMID 33961781]; MAP4 (BioGRID) [PMID 35831314]; MAP9 (BioGRID) [PMID 34079125]; MAPK7 (BioGRID) [PMID 23428871]; MAPT (IntAct/BioGRID/HPRD) [PMID 6304075, 19895707, 21339331, 26269332, 35063084]; MARCKSL1 (BioGRID) [PMID 35831314]; MAT2A (IntAct/BioGRID) [PMID 26496610]; MB21D2 (BioGRID) [PMID 34079125]; MBD2 (BioGRID) [PMID 35831314]; MBD3 (BioGRID) [PMID 35831314]; MBIP (BioGRID) [PMID 35271311]; MBP (HPRD) [PMID 16049941]; MBTD1 (IntAct/BioGRID) [PMID 27153538, 35705031]; MCL1 (IntAct) [PMID 19683529]; MCM5 (HPRD) [PMID 16212417]; MDM2 (BioGRID) [PMID 24798327]; MEAF6 (HPRD) [PMID 12963728, 14966270]; MEGF10 (BioGRID) [PMID 17643423]; MEIS2 (IntAct/BioGRID) [PMID 28514442]; MEPCE (BioGRID) [PMID 17643375, 29845934]; METTL14 (IntAct/BioGRID) [PMID 29507755]; METTL3 (IntAct/BioGRID) [PMID 29507755].
ACTB interacts with MGMT (BioGRID) [PMID 16226712]; MICAL3 (IntAct/BioGRID) [PMID 26496610]; MICALL2 (BioGRID) [PMID 36307841]; MISP (IntAct/BioGRID) [PMID 26496610]; MME (IntAct) [PMID 15047060]; MMP14 (IntAct) [PMID 18164686]; MOK (BioGRID) [PMID 33961781]; MORF4L1 (BioGRID/HPRD) [PMID 12963728, 14966270, 17573780, 35831314]; MORF4L2 (BioGRID/HPRD) [PMID 12963728, 17573780]; MPO (IntAct) [PMID 17174955]; MPRIP (IntAct/BioGRID) [PMID 26496610, 34079125]; MRFAP1 (BioGRID) [PMID 35271311]; MRGBP (BioGRID/HPRD) [PMID 12963728, 17573780]; MRTFA (BioGRID) [PMID 21670154, 34079125, 35271311]; MRTFB (BioGRID) [PMID 35271311]; MSN (BioGRID) [PMID 34079125]; MT-CO2 (BioGRID) [PMID 31536960]; MT3 (BioGRID) [PMID 35503771]; MTA2 (IntAct/BioGRID) [PMID 31980649, 35831314]; MTCH2 (BioGRID) [PMID 31536960]; MTFR1 (BioGRID) [PMID 35271311]; MTMR1 (BioGRID) [PMID 34079125]; MTMR6 (BioGRID) [PMID 34079125]; MTNR1A (IntAct/BioGRID) [PMID 26514267]; MTSS2 (BioGRID) [PMID 33961781, 35271311].
ACTB interacts with MTX1 (BioGRID) [PMID 31536960]; MTX2 (BioGRID) [PMID 33961781]; MVP (IntAct/BioGRID) [PMID 26496610]; MX1 (HPRD) [PMID 1629950]; MYBPC3 (IntAct) [PMID 21569246]; MYC (IntAct/BioGRID) [PMID 11839798, 27107014, 29467282, 35013218, 36424410]; MYCN (BioGRID) [PMID 35013218]; MYH10 (BioGRID) [PMID 35831314]; MYH11 (BioGRID) [PMID 22939629]; MYH9 (IntAct/BioGRID) [PMID 16186248, 22366308, 26496610, 35831314]; MYL12A (IntAct/BioGRID) [PMID 15047060, 31536960]; MYL12B (IntAct) [PMID 19328794]; MYL6 (IntAct) [PMID 15047060]; MYL6B (IntAct/BioGRID) [PMID 26496610]; MYO10 (IntAct/BioGRID) [PMID 26496610]; MYO18A (IntAct/BioGRID) [PMID 26496610]; MYO18B (HPRD) [PMID 12547197]; MYO19 (IntAct/BioGRID) [PMID 26496610]; MYO1B (IntAct/BioGRID) [PMID 26496610, 33961781]; MYO1C (IntAct/BioGRID/HPRD) [PMID 16514417, 26496610]; MYO1D (BioGRID) [PMID 33961781]; MYO1E (IntAct/BioGRID/HPRD) [PMID 11940582, 26496610, 35831314]; MYO1G (IntAct) [PMID 19968988]; MYO5A (IntAct/BioGRID) [PMID 26496610]; MYO5B (IntAct/BioGRID) [PMID 26496610].
ACTB interacts with MYO5C (IntAct/BioGRID) [PMID 26496610]; MYO6 (IntAct/BioGRID) [PMID 26496610, 29293066]; MYO9B (BioGRID) [PMID 34079125]; MYOC (BioGRID/HPRD) [PMID 16289162]; NAA40 (BioGRID) [PMID 33961781]; NAA50 (BioGRID) [PMID 34079125]; NAA80 (BioGRID) [PMID 33961781]; NADK2 (BioGRID) [PMID 33961781]; NAPA (BioGRID) [PMID 35831314]; NCALD (BioGRID/HPRD) [PMID 11964161, 16189514]; NCBP1 (BioGRID) [PMID 35831314]; NCF1 (IntAct/BioGRID/HPRD) [PMID 11027608, 16375898]; NCKAP1 (BioGRID/HPRD) [PMID 9463375, 35271311, 35831314]; NCKIPSD (IntAct/BioGRID) [PMID 26496610]; NCL (IntAct/BioGRID) [PMID 15047060, 35831314]; NCOA6 (IntAct/DIP) [PMID 19047629, 19433796]; NDC80 (HPRD) [PMID 10470015]; NDEL1 (BioGRID) [PMID 30217970]; NDN (BioGRID) [PMID 32529326]; NDUFA8 (BioGRID) [PMID 31536960]; NDUFAB1 (BioGRID) [PMID 31536960]; NDUFB10 (BioGRID) [PMID 31536960]; NDUFB9 (BioGRID) [PMID 31536960]; NDUFS1 (BioGRID) [PMID 31536960]; NDUFS3 (BioGRID) [PMID 31536960].
ACTB interacts with NDUFS5 (BioGRID) [PMID 31536960]; NDUFS8 (BioGRID) [PMID 31536960]; NDUFV1 (BioGRID) [PMID 31536960]; NEB (IntAct/BioGRID) [PMID 30021884]; NEBL (BioGRID) [PMID 34079125]; NEDD1 (BioGRID) [PMID 23443559]; NEDD8 (IntAct/BioGRID) [PMID 21145461]; NEFL (HPRD) [PMID 16049941]; NEK4 (IntAct/BioGRID) [PMID 25798074]; NEXN (IntAct/BioGRID) [PMID 26496610, 28514442, 33961781, 34079125]; NFE2L2 (BioGRID) [PMID 32416241]; NFKB1 (IntAct) [PMID 25609649]; NFRKB (BioGRID) [PMID 33961781]; NHSL1 (BioGRID) [PMID 34079125]; NHSL3 (BioGRID) [PMID 34079125]; NIPSNAP1 (BioGRID) [PMID 31536960]; NIPSNAP2 (HPRD) [PMID 16212417]; NLRP12 (IntAct) [PMID 32226298]; NMI (BioGRID) [PMID 35831314]; NMRAL1 (BioGRID) [PMID 31796584]; NOLC1 (IntAct/BioGRID) [PMID 26496610]; NOM1 (IntAct) [PMID 21576267]; NONO (BioGRID) [PMID 35831314]; NOS2 (HPRD) [PMID 12080081]; NOS3 (IntAct/DIP/BioGRID) [PMID 17502619].